GO term: protein destabilization
Species: Escherichia coli K-12
Database: Gene Ontology annotations
Description: Any process that decreases the stability of a protein, making it more vulnerable to degradative processes or aggregation.
Identifier: GO:0031648
Synonyms: negative regulation of protein stability; protein destabilisation
Parent terms: is a regulation of protein stability
Aspect: biological process
Evidence codes: IMP mutant phenotype

Genes annotated directly (1):
- rssB (regulator of RpoS): acts upstream of or within, IMP PMID:8635466; IMP PMID:8637901
